decreased protein localization to medial cortex, with protein distributed in cell cortex near non-growing end, during vegetative growth
Schizosaccharomyces pombe, PomBase single-locus phenotype annotations

A cell phenotype observed in the vegetative growth phase of the life cycle in which the localization of a protein to the medial cortex of a cell is decreased, and the protein is instead detected distributed throughout the cell cortex of half of the cell nearer the non-growing end. There may be little or no protein detected at the medial cortex.

Identifier: FYPO:0002556
Synonyms: decreased protein localisation to medial cortex during vegetative growth, with protein distributed in cell cortex near non-growing end; decreased protein localization to medial cortex during vegetative growth, with protein distributed in cell cortex near non-growing end; decreased protein localization to medial cortex during vegetative growth, with protein distributed in cortex of non-growing half of cell; decreased protein localization to medial ring, with protein distributed in cell cortex near non-growing end, during vegetative growth; reduced protein localization to medial cortex during vegetative growth, with protein distributed in cell cortex near non-growing end
Parent terms: is a decreased protein localization to medial cortex, with protein distributed in cell cortex, during vegetative growth

Genes whose perturbation gives this phenotype (3):
- pom1 (DYRK family cell polarity protein kinase Pom1): pom1-as1 (amino_acid_mutation, Null, microscopy) PMID:24316795; pom1C-PMT (fusion_or_chimera, Not assayed or wild type, microscopy) PMID:19474789; pom1delta (deletion, microscopy) PMID:23349808; 2 more
- tea1 (cell end marker Tea1): tea1delta (deletion, microscopy) PMID:19474789; tea1delta (deletion, microscopy) PMID:19474792
- tea4 (tip elongation aberrant protein Tea4): tea4delta (deletion, microscopy) PMID:19474789; tea4delta (deletion, microscopy) PMID:19474792
